SELE (Homo sapiens): relations recorded in curated interaction databases

SELE interacts with ACTA2 (BioGRID) [PMID 8609175]; ACTN2 (HPRD) [PMID 8609175]; ATXN3 (IntAct) [PMID 32814053]; CD44 (IntAct/DIP/HPRD) [PMID 11402070, 19889975]; CEACAM5 (IntAct/DIP) [PMID 19889975]; DIP2A (IntAct/BioGRID) [PMID 28514442, 33961781]; DIP2B (IntAct/BioGRID) [PMID 28514442, 33961781]; FLNA (BioGRID/HPRD) [PMID 8609175]; GLG1 (BioGRID/HPRD) [PMID 11404363]; LGALS3BP (BioGRID) [PMID 22970241]; MBLAC2 (IntAct/BioGRID) [PMID 28514442, 33961781]; MCAM (IntAct/DIP) [PMID 19889975]; MTMR1 (IntAct/BioGRID) [PMID 28514442, 33961781]; PLCG1 (BioGRID/HPRD) [PMID 12960351]; PODXL (IntAct/DIP) [PMID 19889975]; PTK2 (BioGRID/HPRD) [PMID 8609175]; PTPN11 (IntAct/BioGRID/HPRD) [PMID 11602579]; PXN (BioGRID/HPRD) [PMID 8609175]; SBF1 (IntAct/BioGRID) [PMID 28514442, 33961781]; SELL (BioGRID/HPRD) [PMID 9024699]; SELPLG (HPRD) [PMID 8621728]; SERPING1 (BioGRID/HPRD) [PMID 14568956]; SPRED1 (IntAct) [PMID 32814053]; TRIM54 (IntAct/BioGRID) [PMID 31391242]; VCL (BioGRID/HPRD) [PMID 8609175].
SELE interacts with WFS1 (IntAct) [PMID 32814053].